Organism: Canis lupus familiaris
Source: Gene Ontology annotations
Aspect: biological process
Evidence codes: IBA biological aspect of ancestor; IEA electronic annotation

Genes annotated directly (1):
- SCT (secretin): involved in, IBA; IEA

GO term: positive regulation of pancreatic juice secretion
Any process that increases the rate, frequency or extent of pancreatic juice secretion, the regulated release of pancreatic juice by the exocrine pancreas into the upper part of the intestine.
Identifier: GO:0090187
Parent terms: is a positive regulation of secretion; is a positive regulation of digestive system process; is a regulation of pancreatic juice secretion
Regulates: positively regulates pancreatic juice secretion
